Set: ACTG1
Organism: Homo sapiens
Source: Harmonizome dataset Hub Proteins Protein-Protein Interactions
Set type: hub protein
Association: protein-hub protein associations from aggregated protein-protein interaction data
Measurement: association by data aggregation
actin gamma 1. Actins are highly conserved proteins that are involved in various types of cell motility, and maintenance of the cytoskeleton. In vertebrates, three main groups of actin isoforms, alpha, beta and gamma have been identified. The alpha actins are found in muscle tissues and are a major constituent of the contractile apparatus. The beta and gamma actins co-exist in most cell types as components of the cytoskeleton, and as mediators of internal cell motility. Actin, gamma 1, encoded by this gene, is a cytoplasmic actin found in non-muscle cells. Mutations in this gene are associated with DFNA20/26, a subtype of autosomal dominant non-syndromic sensorineural progressive hearing loss. Alternative splicing results in multiple transcript variants.[provided by RefSeq, Jan 2011] (NCBI Entrez Gene Database, 71)
Link: http://www.ncbi.nlm.nih.gov/gene/71

Genes (229):
ABL1, ABLIM1, ACTA1, ACTB, ACTG1, ACTN1, ACTN2, ACTN3, ACTN4, ACTR3, AFDN, AICDA, ALDOC, ANXA13, ANXA4, ANXA5, APOB, ARPC1A, ARPC1B, ARPC2, ARPC3, ARPC4, ARPC5, ARPC5L, ATF7IP,
BCAP31, CALR, CAMK2A, CAMK2B, CAP1, CAP2, CAPZA3, CAPZB, CASK, CDH1, CFL1, CFL2, CFTR, CHUK, CTNNA1, CTNNA2, CTNNA3, CTNND1, CTTN, CYBB, DBN1, DISC1, DLG4, DMAP1, DNASE1,
DSTN, DYNLL1, EIF6, EPB41, EPS8L1, EPS8L2, EPS8L3, EVL, EZR, FBLN2, FEZ1, FGD4, FHOD1, FLNA, FPR1, FSCN1, GAPDH, GIT1, GRB2, GRIA2, GRM1, GSN, HNRNPK, HSP90AB1, IKBKB,
IKBKE, IKBKG, IL7R, IQGAP1, ITGB3BP, KAT5, KCNA1, KCND2, KCNQ2, KHK, LGALS13, LGALS4, LMNB1, LRRK2, LSP1, MAP1A, MAP2, MAP3K1, MAP3K14, MAP3K3, MAP3K7, MDK, MEPCE, MORF4L1, MORF4L2,
MRGBP, MSN, MYH1, MYH10, MYH11, MYH13, MYH14, MYH15, MYH16, MYH2, MYH3, MYH4, MYH6, MYH7, MYH7B, MYH8, MYH9, MYL10, MYL11, MYL12A, MYL12B, MYL2, MYL3, MYL4, MYL5,
MYL7, MYL9, MYO1A, MYO5A, NCF1, NDRG1, NF2, NFKB1, NFKB2, NFKBIA, NFKBIB, NR3C2, OCLN, P4HB, PALM2AKAP2, PARVA, PARVB, PARVG, PDE4DIP, PDPK1, PFAS, PFKM, PFN1, PFN2, PFN3,
PFN4, PGRMC1, PIK3CA, PLA2G4A, PLCG1, PLD1, PLD2, PLEC, PPP1R9A, PPP1R9B, PPP2CA, PRKCA, PRKCB, PRKCD, PRKCE, PRKCG, PRKCH, PRKCQ, PRSS23, PSEN1, PTPRO, RAC1, RAP2A, RBX1, RDX,
REL, RELA, RELB, RFC1, RHOA, RIPK1, RIPK2, RIPK3, RPSA, RUVBL1, RUVBL2, SCIN, SH3GL2, SHC1, SLC2A4, SNCA, SPTBN1, ST3GAL3, STAM2, SUMO4, SYN1, SYP, TAB2, TJP1, TJP2,
TJP3, TLN1, TMSB4X, TMSB4XP8, TMSB4Y, TNFRSF1A, TNFRSF1B, TNNI3, TPM1, TPM2, TPM3, TPM4, TRADD, TRAF1, TRAF2, TRAF6, TSGA10, TTN, TWF1, UTRN, VASP, VCL, VIL1, WAS, WASF1,
WASF2, WASL, WIPF1, ZYX
